GO term: protein farnesyltransferase complex
Species: Canis lupus familiaris
Database: Gene Ontology annotations
Description: A protein complex that possesses protein farnesyltransferase activity.
Identifier: GO:0005965
Parent terms: is a transferase complex; part of cytoplasm
Aspect: cellular component
Evidence codes: IBA biological aspect of ancestor; IEA electronic annotation

Genes annotated directly (1):
- FNTB (farnesyltransferase, CAAX box, beta): part of, IEA; IBA
